Organism: Mus musculus
Source: miEAA, NPInter mature

microRNAs (1):
- mmu-miR-191-5p

microRNA set: Tsc22d2
